# PLAGL1 (PLAG1 like zinc finger 1)

Organism: Homo sapiens
Source: ChEA3 tissue library, upper GI
Content: genes co-expressed with the factor in samples of this tissue

Co-expressed genes (300):
ITM2A, TULP2, NCALD, PLPP3, EPCIP, RP11-113I24.1, DCUN1D3, RP4-569D19.5, RGS12, COL1A2, COL1A1, EEF1A1P41, UBTFL9, CHST5, CCDC80, CD47, NRK, ASPN, FOXP1, PDGFA, MTND3P25, CTSK, RP11-101P17.14, C1QTNF2, AC004057.1,
BTBD9, RPS6P7, TNFAIP6, PARD6B, COL8A1, MAFF, OGN, GPM6B, GPR85, FCGR1BP, PPM1K, SPARC, FAM107A, AC073325.2, KCNJ3, GLT8D2, GABBR2, ZNF302, AKAP17BP, S100A4, CAMK2B, DNAJB5P1, CXCL12, ZNF397, PTGIR,
EBF1, COX7A1, CNNM2, OMG, MTRNR2L11, ADAMTS2, SRGAP2B, SDC3, LCMT2, MTND1P23, RPS26P35, NPM1P40, CCL15-CCL14, GBP1P1, CACNA1A, MIX23, DPPA4, PLCE1, REM1, PPM1N, BCDIN3D, RPS26P2, GDPGP1, GJD2, TIMM50,
SLC26A7, RP11-612J15.3, PRRG3, CYCSP35, MTHFD2P1, AC074121.4, DNMT3A, DDIT3, HNRNPA1P54, HEPACAM, EMCN, BICC1, AC009474.2, SERPINF1, SNRPGP10, COL5A1, THY1, ARID5B, NFIA, KDELR3, RP11-520P18.1, JAM2, CNKSR2, PHACTR2, RPGRIP1,
BOLA2P3, FGF23, HIF3A, TRAV38-2DV8, THBS2, MINAR2, SENP2, RP11-217O12.1, RNASEH2B, SRSF6, SPRY1, AC027612.6, CARD8, RP11-331N16.1, RPL31P47, MT-CYB, DSEL, ZNF280B, FGF16, HS3ST1, RAD54L2, MGP, MMP16, PCDHB1, CTD-2062F14.2,
COL6A1, MT-ATP8, APOOL, IGF2, ZNF83, FBN2, AC008810.1, AL135745.1, ZBTB20, AHDC1, SLC30A7, ZFP36, PLEKHA4, ITIH5, FILIP1L, BTN3A2, FBXL18, AC006509.7, Z97634.3, AC008914.1, RBPJ, OXT, MYO9A, PYDC1, RP11-325O24.5,
RP11-138H8.4, PCOLCE, LMOD3, GCNT4, SCYL3, AC018512.1, CD63, RGS16, YIPF4, TIMP1, FTLP8, KRT222, INTS6, FAM110B, FTLP15, MT-ND6, COL3A1, FOSB, RP1-52D1.1, CROCC2, SLC60A2P1, CICP12, ARHGEF26, SINHCAFP3, ZNHIT1,
EMP3, TPT1P3, NDUFB8P2, WNT3, NEUROD2, RP11-489M13.1, MYL6P1, NKG7, RILPL1, MRPS28, PPM1M, MED6P1, MCEMP1, OCA2, SULT1A1, SRPX, RP11-321C24.4, FGF12, TMEM244, SCIN, MYOG, AC009414.1, LRAT, SSH1, PSG2,
KLLN, FNTA, ZC3H8, ZNF70, ZNF268, MAGED2, TMTC3, RP11-58H15.3, TMEM106B, RP11-331F4.1, IL5RA, AKR1C6P, LHFPL6, TTC28, AC073476.1, KLRC2, KRTCAP2, RP11-220H4.2, HSPA4, MFAP5, TMEM35B, TRIM72, BGN, DPT, ROR1,
SHOX, NABP1, PMP22, RPS26P43, XAF1, EGFL6, RIC8B, FBLN1, ASAP1, LEPROT, CCDC110, RPS14P4, RP11-398A8.2, GARRE1, RP11-795H16.2, RNF152, FIBIN, C1QTNF3, GPM6A, CNTLN, NFKBIA, GSTM3, ELOVL3, SPATA4, TCEAL9,
RP11-205A8.3, VCAN, IFITM2, HSPE1P27, LHFPL2, ATP5PDP2, RAD52, PHPT1, RPS8P6, AC093787.1, PPP1R15A, CREB3L1, KRT18P52, DCD, ATP8A2P1, MLLT3, CPEB1, MRPL42P2, CD244, RIT1, ANGPTL1, ZNG1C, MIER1, CCNP, MRPL55,
OSBPL6, TPH1, ZNF26, CDH6, SLC2A4, MIA2, MS4A3, SYT14, RP11-93O17.2, DLK1, SLITRK5, PI4KAP1, WIPF3, LIMS1, ELN, UBE2W, RP11-617J18.1, SAR1A, AC093826.1, KLHL34, RP11-77I22.4, BMPR1A, TFDP2, RP11-484L7.1, IQGAP2
